ZNF547 (zinc finger protein 547)
Homo sapiens, ChEA3 tissue library, all tissues

Content: genes co-expressed with the factor in samples of this tissue

Co-expressed genes (300):
LRRC7 RPL13P4 ACAP2 NUS1 KATNBL1 CTD-2062A1.2 NEMF ZNF345 ENPP7P10 AC090958.1 NRG4 MCMBP CNOT8 SATB2 RP11-317B17.4 KCNN3 ARRDC3 MRPL40P1 NIPSNAP2 ABI2 BAZ2B CDC42BPA GPR22 ALG6 TAFA1
ASNSD1 RP11-643G16.4 RP11-16E23.4 POU3F2 TEX55 NHP2P1 BMS1P1 ENTPD3 SOCS4 NAV3 SLC4A10 AKAP6 ANKAR ATG4C CAND2 TOX3 TAS2R4 RP11-460E7.8 CCT6A3P TIAM2 REEP1 NBPF20 ALG9 BBX TP53BP1
ENPP7P7 HYCC1 PYY2 TRAPPC8 RP13-726E6.2 PBX1 SLITRK2 GS1-124K5.10 PCMTD2 RP11-157K17.5 SYT14 SMIM7 PGAP1 IGFL4 ACER1 KDM2B EVI5 RP11-802O23.4 MBIP C2orf69 SESTD1 FXN CDPF1 ADAM22 TMEM108
FRRS1L AC007906.1 TFAMP1 GZF1 IQCK COA6 TGFBR1 SCN3B FLCN SIGLEC8 THAP12P9 AFDN ADRA2A DNAJB14 ZNF189 ITSN2 FOXD2 TBC1D19 PIGN KIF2A GNB3 RRP15 ZNF184 RP11-147I3.1 C3orf49
PABPC1P11 BP-21264C1.1 EMBP1 AC016549.1 DDIT4L KLHL20 RASA1 ABCA3 DPY19L1P1 ADCY10P1 GCC2 PPP4R3B RP11-123C21.2 H2BP1 PARP16 CDKL5 RP1-96H9.5 MRPL19 CCNDBP1 ZNF557 SLC39A6 CLLU1 ANKRD36 MAP3K13 RP3-407E4.3
NUDCD2 KAT6B ALX1 ANKRD36B FAM197Y7 CFL1P1 PIK3C3 PATE4 ZNF322 FAM217B NHSL1 CTA-313A17.3 ALS2 STRADA CDKL3 ZNF827 LGALS17A OR8B5P XXBAC-B562F10.11 AC023491.2 AC022182.2 AC023283.1 RPS26P15 CFAP53 ADAM5
UBA6 AMY2B MTCYBP21 LHX6 VPS8 C16orf95 ERCC6L2 RP11-307A17.2 ZNF644 GRIP1 CCDC144CP RP11-492D6.3 CNGA1 ERC1 AC007325.1 ZNF562 CALHM1 DELEC1 FAM197Y3 ERICH4 FRG1HP STIMATE-MUSTN1 FOXL2NB RP11-613E4.5 SHISA7
DIPK2B ASS1P5 OFD1P17 DPY19L2P1 MRRFP1 KNSTRN TUBB8P1 GCNT2P1 RP11-747H7.1 CICP19 RP11-1148O4.1 TRAF6 ZNF969P RP11-697N18.3 VWC2 MMP20 OSBPL9P4 HSPE1P27 PID1 CCT6A2P CDC42EP3P1 RP11-420J11.1 TRUB2 ZNF519 MAN1A2P1
ANKRD20A1 METTL21EP RP4-738P11.4 KCNV1 OXSR1 ANKRD20A5P ZNF90 FBXO48 CEP78 FPGT-TNNI3K RP3-415N12.1 TMCC3 AC073135.8 CICP6 CAMTA1 RP1-161N10.1 PAQR4 PPP1R8P1 HSP90B2P ZNF407 RP11-455G16.1 DUXAP1 AWAT1 MARK2P8 UHRF2P1
CCDC144A MN1 HTN3 RGR POM121L14P MTND6P21 GABRA6 CKBP1 RP11-474G23.1 B3GALT2 RP11-298A10.1 RBM17P2 AC027612.6 COX4I1P1 SLC9A7P1 FRA10AC1 RP3-382I10.7 CORIN LGI1 FBXO47 RP11-641C17.4 TDRD5 L3MBTL3 PCNP BMS1P17
RP11-487I5.4 RP5-1063M23.3 SGCD LIMK2 RP11-478H16.1 POGK ZFP1 VLDLR LINC02210 GRM7 ZBTB43 RP11-619A10.1 FAABTP OPN5 TMEM91 CTD-2651B20.4 LRP11 CDNF PAG1 CXADRP3 AFF4 AAK1 TTLL6 MINAR2 EIF3EP2
AC005758.1 ST7L MLLT3 WFDC3 PIWIL2 DOK5 TRMT9B DIMT1 LDHAL6A CTD-2012B7.1 UPF3B DENND6A GTF2IP11 EFCAB5 MPPED1 PIGP ALG11 TTC3P1 ACTG1P9 CASP2 EPS15P1 SBF2 SLC14A2 ASB3 DOCK8-AS1
